Organism: Rattus norvegicus
Source: Rat Genome Database disease ontology annotations
Evidence codes: ISO sequence orthology

Genes annotated directly (1):
- Bcl2 (BCL2, apoptosis regulator): ISO from CTD PMID:10861090

Disease: AIDS-Related Kaposi Sarcoma
Identifier: DOID:9005562
Parent terms: is a Kaposi's sarcoma; is a AIDS-Related Opportunistic Infections
